# colorless urine

Organism: Mus musculus
Source: Mouse Genome Informatics, Mammalian Phenotype annotations of single-gene genotypes

absence of the usual straw-coloration of the urine

Genes whose perturbation gives this phenotype (8):
- Aga (aspartylglucosaminidase): Aga<tm1Vk>/Aga<tm1Vk> PMID:9777961
- Aprt (adenine phosphoribosyl transferase): Aprt<tm1Dwm>/Aprt<tm1Dwm> PMID:8864750
- Aqp2 (aquaporin 2): Aqp2<cph>/Aqp2<cph> PMID:3184310
- Cys1 (cystin 1): Cys1<cpk>/Cys1<cpk> PMID:7062441; Cys1<cpk>/Cys1<cpk> PMID:6624875
- Mocos (molybdenum cofactor sulfurase): Mocos<em2(IMPC)Ics>/Mocos<em2(IMPC)Ics> PMID:35372998
- Pdss2 (prenyl (solanesyl) diphosphate synthase, subunit 2): Pdss2<kd>/Pdss2<kd> PMID:5098070
- Ttc7 (tetratricopeptide repeat domain 7): Ttc7<hea>/Ttc7<hea> PMID:6678340
- Vamp8 (vesicle-associated membrane protein 8): Vamp8<tm1.1Hong>/Vamp8<tm1.1Hong> PMID:19841070

Identifier: MP:0011413
Synonyms: colourless urine
Parent terms: is a abnormal urine color
